Charcot-Marie-Tooth disease type 1D
Homo sapiens, Alliance of Genome Resources disease annotations

A Charcot-Marie-Tooth disease type 1 that has material basis in mutation in the early growth response gene-2 (EGR2).

Identifier: DOID:0110150
Synonyms: Charcot-Marie-Tooth disease, demyelinating, Type 1D; Charcot-Marie-Tooth Neuropathy, Type 1D; CMT1D; hereditary motor and sensory neuropathy 1D; HMSN 1D; HMSN1D
Parent terms: is a Charcot-Marie-Tooth disease type 1; is a autosomal dominant disease
Evidence codes: IAGP association of genotype and phenotype

Associated genes (1):
- EGR2 (early growth response 2): implicated, IAGP
